Set: MP_ABNORMAL_BARORECEPTOR_PHYSIOLOGY
Species: Mus musculus
Database: MSigDB 2026.2.Mm, Mammalian Phenotype Ontology
Description: any functional anomaly of the sensory nerve endings found in the wall of the atria of the heart, vena cava, aortic arch and carotid sinus that are sensitive to changes in blood pressure
Exact source: MP:0004184

Members (10):
Adra1b, Agtr2, Akap10, Avpr1a, Cacna1b, Cyp19a1, Fgf2, Gpsm1, Oxt, Ren1
